Organism: Homo sapiens
Source: Human Phenotype Ontology gene annotations

Genes with this phenotype in their diseases (37):
- ADAMTSL2 (ADAMTS like 2): geleophysic dysplasia 1 (OMIM:231050)
- ADGRG6 (adhesion G protein-coupled receptor G6): lethal congenital contracture syndrome 9 (OMIM:616503, 1/4)
- ANO5 (anoctamin 5): Anoctamin-5-related limb-girdle muscular dystrophy R12 (ORPHA:206549, occasional)
- B3GALT6 (beta-1,3-galactosyltransferase 6): Al-Gazali Syndrome (OMIM:609465, 1/1)
- CADM3 (cell adhesion molecule 3): Charcot-Marie-Tooth disease, axonal, type 2FF (OMIM:619519, 1/4)
- CAPN3 (calpain 3): Calpain-3-related limb-girdle muscular dystrophy R1 (ORPHA:267, occasional)
- COL12A1 (collagen type XII alpha 1 chain): Bethlem muscular dystrophy (ORPHA:610, frequent)
- COL25A1 (collagen type XXV alpha 1 chain): Neurogenic arthrogryposis multiplex congenita (ORPHA:1143, frequent)
- COL6A1 (collagen type VI alpha 1 chain): Bethlem muscular dystrophy (ORPHA:610, frequent)
- COL6A2 (collagen type VI alpha 2 chain): Bethlem muscular dystrophy (ORPHA:610, frequent)
- COL6A3 (collagen type VI alpha 3 chain): Bethlem muscular dystrophy (ORPHA:610, frequent)
- DDR2 (discoidin domain receptor tyrosine kinase 2): warburg-cinotti syndrome (OMIM:618175, 2/6)
- DHX16 (DEAH-box helicase 16): neuromuscular disease and ocular or auditory anomalies with or without seizures (OMIM:618733, 1/4)
- DLK1 (delta like non-canonical Notch ligand 1): Kagami-Ogata syndrome due to maternal 14q32.2 microdeletion (ORPHA:254528, occasional)
- DST (dystonin): congenital myopathy 29 (OMIM:621510, 1/1)
- ERCC1 (ERCC excision repair 1, endonuclease non-catalytic subunit): cerebrooculofacioskeletal syndrome 4 (OMIM:610758, 1/1)
- ERGIC1 (endoplasmic reticulum-golgi intermediate compartment 1): Neurogenic arthrogryposis multiplex congenita (ORPHA:1143, frequent)
- ESCO2 (establishment of sister chromatid cohesion N-acetyltransferase 2): Roberts syndrome (ORPHA:3103, occasional); Roberts-SC phocomelia syndrome (OMIM:268300)
- FBN2 (fibrillin 2): congenital contractural arachnodactyly (OMIM:121050, 3/15)
- FILIP1 (filamin A interacting protein 1): neuromuscular disorder, congenital, with dysmorphic facies (OMIM:620775, 4/5)
- FLNA (filamin A): frontometaphyseal dysplasia 1 (OMIM:305620); Frontometaphyseal dysplasia (ORPHA:1826, frequent)
- HSPG2 (heparan sulfate proteoglycan 2): Schwartz-Jampel syndrome type 1 (OMIM:255800); Schwartz-Jampel syndrome (ORPHA:800, frequent)
- LMNA (lamin A/C): Emery-Dreifuss muscular dystrophy 2, autosomal dominant (OMIM:181350, 3/41)
- MAP3K7 (mitogen-activated protein kinase kinase kinase 7): Frontometaphyseal dysplasia (ORPHA:1826, frequent)
- MECP2 (methyl-CpG binding protein 2): X-linked intellectual disability-psychosis-macroorchidism syndrome (OMIM:300055, 1/1)
- MEG3 (maternally expressed 3): Kagami-Ogata syndrome due to maternal 14q32.2 microdeletion (ORPHA:254528, occasional)
- MMP2 (matrix metallopeptidase 2): multicentric osteolysis, nodulosis, and arthropathy (OMIM:259600)
- MUSK (muscle associated receptor tyrosine kinase): fetal akinesia deformation sequence 1 (OMIM:208150, 12/12)
- MYH3 (myosin heavy chain 3): Freeman-Sheldon syndrome (OMIM:193700, 23/27)
- MYL11 (myosin light chain 11): arthrogryposis, distal, type 1C (OMIM:619110, 11/15)
- PRG4 (proteoglycan 4): camptodactyly-arthropathy-coxa vara-pericarditis syndrome (OMIM:208250)
- RTL1 (retrotransposon Gag like 1): Kagami-Ogata syndrome due to maternal 14q32.2 microdeletion (ORPHA:254528, occasional)
- SCYL2 (SCY1 like pseudokinase 2): Neurogenic arthrogryposis multiplex congenita (ORPHA:1143, frequent)
- SPG11 (SPG11 vesicle trafficking associated, spatacsin): Charcot-Marie-Tooth disease axonal type 2X (OMIM:616668, 3/29)
- TBX15 (T-box transcription factor 15): pelviscapular dysplasia (OMIM:260660)
- TNNT1 (troponin T1, slow skeletal type): nemaline myopathy 5B, autosomal recessive, childhood-onset (OMIM:620386, 2/4)
- TUBB3 (tubulin beta 3 class III): fibrosis of extraocular muscles, congenital, 3A, with or without extraocular involvement (OMIM:600638, occasional)

Further genes annotated to more specific terms (4):
- PI4KA (phosphatidylinositol 4-kinase alpha)
- PAX3 (paired box 3)
- ERLIN2 (ER lipid raft associated 2)
- ASXL1 (ASXL transcriptional regulator 1)

Phenotype: Wrist flexion contracture
A chronic loss of wrist joint motion due to structural changes in muscle, tendons, ligaments, or skin that prevent normal movement of the joints of the wrist.
Identifier: HP:0001239
Synonyms: Wrist contracture; Wrist flexion deformity
Parent terms: is a Abnormal wrist morphology; is a Upper-limb joint contracture
Child terms with annotated genes: Bilateral wrist flexion contracture (3); Unilateral wrist flexion contracture (1)
